Stomach_Wang10_79genes
Homo sapiens, GeneSigDB

Table S2 Annotated genes with up-regulated expression in PTP1B?siRNA-treated cells compared with control?siRNA-treated cells

Tissue: Stomach
Study organism: Human
Platform: Agilent_HumanGenome
Source paper: PMID 20388125, TableS21

Genes (77):
- TEP1 (telomerase associated protein 1)
- LOXHD1 (lipoxygenase homology PLAT domains 1)
- BHMT (betaine--homocysteine S-methyltransferase)
- PDE4DIP (phosphodiesterase 4D interacting protein)
- USP2 (ubiquitin specific peptidase 2)
- TPO (thyroid peroxidase)
- ZNF429 (zinc finger protein 429)
- DDIT3 (DNA damage inducible transcript 3)
- LGALS2 (galectin 2)
- B3GALNT1 (beta-1,3-N-acetylgalactosaminyltransferase 1 (Globoside blood group))
- TMPRSS6 (transmembrane serine protease 6)
- GRAP (GRB2 related adaptor protein)
- GTF2A1 (general transcription factor IIA subunit 1)
- NUP188 (nucleoporin 188)
- EXD1 (exonuclease 3'-5' domain containing 1)
- ABCG1 (ATP binding cassette subfamily G member 1)
- CD1C (CD1c molecule)
- CALN1 (calneuron 1)
- TLL1 (tolloid like 1)
- CERS6 (ceramide synthase 6)
- TUSC3 (tumor suppressor candidate 3)
- SLC35G3 (solute carrier family 35 member G3)
- SLC22A3 (solute carrier family 22 member 3)
- EYA2 (EYA transcriptional coactivator and phosphatase 2)
- KRT38 (keratin 38)
- ADGRE3 (adhesion G protein-coupled receptor E3)
- BTG4 (BTG anti-proliferation factor 4)
- AADAC (arylacetamide deacetylase)
- OR2C1 (olfactory receptor family 2 subfamily C member 1)
- MYH13 (myosin heavy chain 13)
- MED18 (mediator complex subunit 18)
- GPNMB (glycoprotein nmb)
- PLA2G2A (phospholipase A2 group IIA)
- LHX9 (LIM homeobox 9)
- NLRC4 (NLR family CARD domain containing 4)
- MAGEB18 (MAGE family member B18)
- SLIT1 (slit guidance ligand 1)
- GPC5 (glypican 5)
- TASL (TLR adaptor interacting with endolysosomal SLC15A4)
- LMO1 (LIM domain only 1)
- SULF1 (sulfatase 1)
- KEL (Kell metallo-endopeptidase (Kell blood group))
- LINC00474 (long independently transcribed non-coding RNA 474)
- COL4A6 (collagen type IV alpha 6 chain)
- TNFSF15 (TNF superfamily member 15)
- TOR3A (torsin family 3 member A)
- ADAD2 (adenosine deaminase domain containing 2)
- MUC7 (mucin 7, secreted)
- KCNIP4 (potassium voltage-gated channel interacting protein 4)
- COL3A1 (collagen type III alpha 1 chain)
- FN1 (fibronectin 1)
- NAP1L3 (nucleosome assembly protein 1 like 3)
- ADCY2 (adenylate cyclase 2)
- ENPP6 (ectonucleotide pyrophosphatase/phosphodiesterase 6)
- XPNPEP2 (X-prolyl aminopeptidase 2)
- CYP2A7 (cytochrome P450 family 2 subfamily A member 7)
- TPMT (thiopurine S-methyltransferase)
- SEMA6A (semaphorin 6A)
- ARHGAP26 (Rho GTPase activating protein 26)
- FGF22 (fibroblast growth factor 22)
- PPP1R1A (protein phosphatase 1 regulatory inhibitor subunit 1A)
- KCNE1 (potassium voltage-gated channel subfamily E regulatory subunit 1)
- SLC2A10 (solute carrier family 2 member 10)
- MADCAM1 (mucosal vascular addressin cell adhesion molecule 1)
- KCNJ9 (potassium inwardly rectifying channel subfamily J member 9)
- POU1F1 (POU class 1 homeobox 1)
- KRT31 (keratin 31)
- FCRL2 (Fc receptor like 2)
- XIRP2 (xin actin binding repeat containing 2)
- AFF2 (ALF transcription elongation factor 2)
- HERC6 (HECT and RLD domain containing E3 ubiquitin protein ligase family member 6)
- RNF125 (ring finger protein 125)
- HSPB3 (heat shock protein family B (small) member 3)
- PITPNM3 (PITPNM family member 3)
- HFE (homeostatic iron regulator)
- PIWIL1 (piwi like RNA-mediated gene silencing 1)
- UBR5 (ubiquitin protein ligase E3 component n-recognin 5)
